Thap7 (THAP domain containing 7)
Mus musculus, DoRothEA, low-confidence levels D and E

Confidence scale: A (highest, curated) to E (lowest, predicted from motifs or co-expression)

Confidence E, positive mode of regulation (776):
Stk16, Fbxl9, Tex264, Rps5, Rabl6, Mrpl21, Plekhj1, Rps6kb2, Rnf113a1, Tmem134, Psd, Manbal, Tmem129, Commd5, Enkd1, Pemt, Coq10a, Pierce1, Tmem259, Mcrs1, Pop7, Abhd8, R3hcc1, Zfp947, Rbis,
Bend5, Sat2, Dhx30, Timm44, Ap5z1, Ppp1r12c, Vamp5, Zfp282, Dpp7, Mpv17l2, Ranbp1, Rmnd5b, Dipk1b, Pcnx3, Pmpca, Ssh3, Pet117, B3galt6, Ndufb11, Itpa, Aprt, Pin1rt1, Pld3, Leng1, Bap1,
Agpat2, Tmem115, Ints15, Zfp768, Pex14, Csnk2b, Setd1b, Mrps12, Cyhr1, Bet1l, Psmb1, Lamtor4, Cyp51, Rnf220, Rex1bd, Pusl1, Stx5a, Tusc2, Rps15, Flywch2, Dguok, Pgls, Trex2, Psmg3, Igfals,
Mif4gd, Txnrd2, Ctdp1, Znhit2, Cactin, Rnf113a2, 2310022A10Rik, Unc50, Trabd, Ppp1r35, Yif1a, Cptp, Cdk9, Edf1, Zdhhc8, Znrd2, Tsr3, Gnptg, Mrps26, Fam98c, Rfng, Emd, Syce1l, Sart1, Ciz1,
Map2k2, Thyn1, Zfp764, Fam234a, Tab1, Ctsf, Zfp994, Arfrp1, B020011L13Rik, Lrrc47, Sigmar1, Ech1, Pmf1, Tada3, Brf1, Mrps2, Triobp, Isy1, Endog, Zfp414, Nenf, Xab2, Nop53, Mrps21, Stk11,
Rnps1, Pgap3, Tmem198, BC029722, Dpm3, Cpsf4, Rrp36, Polr2i, Cltb, Polr3h, Taf6l, Epn1, Zfp513, Vps4a, Zfp945, Rplp2, Bbln, Wdr24, Ino80b, Nudcd2, Mlst8, Tmem175, Ctbp1, Zfp991, Med27,
Ppp2r1a, Hsd17b14, Smdt1, Rangrf, Pycr3, Inpp5e, Nudc, Zfp689, Dnajc4, Mplkip, Cirbp, Jmjd4, Acbd4, Lrrc14, Rpl19, Nprl3, Cdc34b, Rps27a, Commd4, Rnf25, Pmm1, Tut1, Rps28, Babam1, Rpusd2,
Wdr45, Hax1, Fbrs, Trpt1, Mutyh, Trmt61a, Nudcd3, Zfp992, Atraid, Phb2, Zfand2b, Pym1, Krtcap2, Slc25a10, Slc66a1, Marchf9, Exosc5, Arl16, Anapc2, Emc9, Ubxn1, Nfkbil1, Stard10, Bcl2l12, Puf60,
Zfp687, Zbtb45, Tcea2, Elp5, Lyrm9, Sdhaf2, Med29, E4f1, Ndufb10, Zfp943, Zfp574, Nmral1, Skor1, Pex39, Dus3l, Dxo, Zfp986, Cenpv, Rmp24, Ciao3, Usf2, Zfp979, Aip, B9d1, Smim7,
Zfp358, Araf, Faap100, Zfp760, 2210016L21Rik, Gtf3c5, Surf2, B4galt7, Borcs6, Rps16, Emc4, D8Ertd738e, Dnajc17, Uxt, Usp20, Mrpl54, Apba3, Ndufa11, Map3k11, Iscu, Lmf1, Fbrsl1, Slc25a26, Sergef, Cdc34,
Zfp141, Uba52, Ndufa13, Znhit1, Brms1, Wrap53, Eif3f, Spsb3, Zfy2, Ptpmt1, Zfp942, Mogs, Alkbh7, Acads, Urm1, Lage3, Cited4, Zfp978, Nprl2, Slc45a1, Nelfa, Ube2i, Ptov1, Ift52, Cnp,
Ccdc124, Ptdss2, Nt5c, Zbtb8os, Uck1, Pcif1, Gpx4, Dvl1, Rnaseh2c, Mrpl11, Ndufb11b, Ppie, Hira, Ppp6r2, Gtf2ird2, Ankrd54, Pin1, Akt1s1, Scyl1, Zfp990, Acd, Rpusd1, Fau, Slc2a8, Fam3a,
Gtpbp6, Actr5, Slc35h1, Tsen34, Septin1, Polr2c, Mrpl34, Cby1, 2300009A05Rik, Cnpy2, Rabac1, Chchd5, Dvl2, Mcu, Sppl2b, Ddx49, Btbd6, Nbeal1, Mbd3, Trip6, Tbcc, Slx9, Zfp653, Toe1, Sumo3,
Mrpl10, 2310011J03Rik, Decr2, Rab40c, Vps28, Mettl26, Mcrip1, Urgcp, Timm13, Uqcc3, Snapc2, Phldb3, Zer1, Mrpl2, Git1, Suv39h1, Siva1, Rps27rt, Tmem9, Bcl7c, Pef1, Zfp980, Actr1b, Nsmce4a, Cdk4,
Med22, Rps21, Wdr74, Imp3, Dedd2, Mrpl9, Repin1, Zfp524, Irf2bp1, Dnajc30, Sdf4, Psmb4, Otub1, Mettl25b, Zfp213, Ube2j2, Zfp13, Idua, Map1lc3a, Ocel1, Grina, Prr14, Zfp989, Zfp408, Antkmt,
Cisd3, Nelfe, Idh3b, Tmem86b, Ddx51, Thop1, Cxxc1, Lrp3, Drg2, Gipc1, Fbxw5, Zfp853, Tor3a, Ptges2, Ctdsp1, Fam53a, Ubox5, Tmem219, Mettl23, Uros, Wdr46, Mrpl4, Swsap1, Fbxl15, Zfp987,
Zdhhc24, Lmf2, Dyrk4, Eci1, Zfp771, Tnfsf12, AI837181, Csnk1g2, Trim39, Tmub2, Flywch1, Nubp2, Zfy1, Nme3, Cyc1, Zfp637, Obsl1, Bhlhe40, Rhbdd2, Atp5f1d, Mcat, Mtpn, Prr22, Imp4, Rpl35,
Zfp993, Hsf1, Tjap1, Acbd6, Tigd5, Jmjd8, Rnf126, Ppfia3, Fbxw4, Bloc1s4, Rps9, Wdr25, Pheta2, Vps51, Tmem179b, Mrps34, Rxrb, Inca1, Exosc4, L3mbtl2, Pdcd6, Ssna1, Pcbp4, Rpp21, Naa60,
Polrmt, Rex2, Snapc4, Pex11g, Cdipt, Zfp579, Gpaa1, Gemin7, Polr2g, Naglu, Commd7, Zfp263, Surf1, Idh3g, Gadd45gip1, Parl, Zfp593, Alkbh3, Maf1, Slc10a3, Endov, Sorbs3, Elof1, Ydjc, Slc16a11,
Ap4m1, Tmem222, Trmt2a, Tedc1, Zfp688, Ecsit, Sox15, Abt1, Ptcd1, Ndufs8, H2aj, Sharpin, Prrt3, Smim19, Pex16, Sf1, Aldh16a1, Zfp820, Mvb12a, Alkbh2, Ubxn11, Fndc3b, Zfp719, Adam11, Urod,
Rbm42, Phf1, Rpl13, Nudt16l1, Tcf25, Adrm1, Snx17, Borcs8, Clpp, Zfp777, Fastk, Ikbkg, Dcxr, Spcs1, Alkbh4, Cdpf1, Zfp944, Rpl34, Dctn3, Zfpm1, Hint2, Ghdc, Trappc2l, Rpl21, Noxa1,
Mrpl55, 1110038F14Rik, Hmg20b, 2510039O18Rik, Surf6, Mtx1, Il17rc, Mrpl20, Nt5c3b, Hdhd3, Cox4i1, Cenpb, Zfp335, P4htm, Oxa1l, Rabggta, Sap30bp, Fbxl12, Tmem150a, Hyal1, Pigh, Mrpl49, Nat14, Abhd14a, Bola1,
Rnase4, Rfxank, Rhot2, Lsm4, Mzt2, Ncaph2, Ccdc157, Tssc4, Ndufa7, Tusc1, Micos13, Mospd3, Mrpl12, Sgf29, Kat8, Nckipsd, Brat1, Magix, Trappc12, Ndufa2, Nosip, Zfp362, Sphk2, Rpl38, Rab10,
Prpf6, Psenen, Cuta, Thap4, Sf3b5, Elac2, Ccr10, Zfp534, Mrps17, Ccdc106, Supt4a, Aspscr1, Zfp981, Rpl18, Rps14, Thap3, Nsun5, Zfp553, Zfp628, Cd2bp2, Eif3g, Arfgap2, 2310033P09Rik, Bbs5, Tbl3,
Scarf2, Sf3a2, Slc39a3, Ddx19b, Trir, Etfb, Eif3k, Coq4, Cuedc2, Ogfod3, Zfp946, Pou6f1, Nabp2, Timm29, Abhd12, Scand1, Rnf216, Mrpl43, Tmem161a, Dcaf15, Grcc10, Gps1, Dus1l, Eefsec, Kdelr1,
Fam174c, Ccar2, Krabd3, Tmem223, Chst14, Tmem208, Rpl18a, Ctu2, Rps19bp1, Mta1, Nudt22, Eif1b, Zfp580, Sdhaf1, 2310061I04Rik, Zfp995, Oxld1, Fkrp, Zdhhc4, Ndufs3, Snap47, Txn2, Spsb2, Peli3, Arf5,
C1qtnf4, Zfp446, Chmp6, Ubxn6, Fkbp8, Mrpl57, 1110065P20Rik, B3gat3, Tmem203, Nit2, Stub1, Arl2, Rab34, Kxd1, Dnajb12, Lamtor1, 9430015G10Rik, Apom, Fis1, Yju2b, Eid2b, Etfbl, Eri3, Aamp, Slc25a38,
Ndufb7, Rpl24, Nr1h2, Ndufaf3, Tbc1d25, Smim26, Tmed4, Scnm1, Hspbp1, Prcc, Cfap410, Ebf4, Noc4l, Pih1d1, Yju2, Klhl22, Gpank1, Poldip2, Tpgs1, Ncbp2as2, Ranbp3, Slc39a13, Grk6, Zfp386, Pigbos1,
Ess2, Myg1, Spg7, Rab11b, Asb13, Polr2j, Snrpc, Zfp984, Tfeb, Gtf2f1, Trim28, Prkrip1, Atg4d, Fuom, Pigq, Mllt1, Rpl29, Bad, Pqbp1, Nt5m, Rnf181, Ccnq, Thap11, Rpp38, Zfp764l1,
Ccdc12, Ankrd16, Gfer, Yipf3, Mrpl36, Six5, Psmc5, Pfdn5, Ddx19a, Zfand2a, Telo2, Chlsn, 4933405L10Rik, Sgta, Unc93b1, Timm9, Timm17b, Dgcr6, Chmp1a, Zfp444, Prpf31, Zfp865, Ssu72, Sirt3, Snapc5,
Rnh1, Zfp784, Zfp174, Fcsk, Sirt6, Scaf1, 1700003E16Rik, Rpl36, Zfp428, Trappc6a, Zfp985, Pex10, Cyb5r1, Aurkaip1, Zdhhc1, Trmt112, Mrpl22, Mpg, Rhbdd3, Dnttip1, Eif4ebp3, Deaf1, Zfp988, Cryl1, Fzr1,
Porcn
